Relations of Homo sapiens CCDC88B in MSigDB transcription factor motif sets, through Pathway Commons

CCDC88B has its expression controlled by ELF1; ELK1; ETS2; ETV4; GTF2A1; GTF2A2; HNF4A; SPI1; STAT6; TCF3.